Mogera imaizumii: curated Gene Ontology annotations
Source: UniProt-GOA
Evidence codes: ISS sequence or structural similarity

mitochondrial inner membrane (cellular component, GO:0005743)
- MT-CYB (Cytochrome b): located in, ISS
